Organism: Homo sapiens
Source: Alliance of Genome Resources disease annotations
Evidence codes: IAGP association of genotype and phenotype

Associated genes (3):
- HLA-DQA1 (major histocompatibility complex, class II, DQ alpha 1): implicated, IAGP PMID:21388354
- HLA-DQB1 (major histocompatibility complex, class II, DQ beta 1): implicated, IAGP PMID:21388354
- HLA-DRB1 (major histocompatibility complex, class II, DR beta 1): implicated, IAGP PMID:21388354

Disease: autoimmune polyendocrine syndrome type 2
An autoimmune polyendocrine syndrome that is characterized by abnormal functioning of the immune system that causes auto-reactivity against endocrine organs. It is more heterogeneous and has not been linked to one gene.
Identifier: DOID:0050168
Synonyms: APS2; autoimmune polyendocrine syndrome type II; autoimmune polyglandular syndrome type II; multiple endocrine deficiency syndrome, type 2; polyglandular autoimmune syndrome, type 2; polyglandular deficiency syndrome, type 2
Parent terms: is a autoimmune polyendocrine syndrome
